Organism: Saccharomyces cerevisiae S288C
Source: Saccharomyces Genome Database phenotype annotations

Genes whose perturbation gives this phenotype (4):
- TUL1 (ubiquitin-protein ligase TUL1): overexpression, classical genetics, increased resistance to As(V) relative to wt PMID:35765185
- VBA3 (basic amino acid transporter): overexpression, classical genetics, increased resistance to As(V) relative to wt PMID:35765185
- PHO86 (Pho86p): overexpression, classical genetics, increased resistance to As(V) relative to wt PMID:35765185
- UGP1 (UTP glucose-1-phosphate uridylyltransferase): overexpression, classical genetics, increased resistance to As(V) relative to wt PMID:35765185; overexpression, classical genetics, slight increase in resistance to As(V) relative to wt PMID:35765185

Phenotype: resistance to chemicals: increased (sodium arsenate)
Parent terms: is a resistance to chemicals: increased
